# TRIB3 (tribbles pseudokinase 3)

Organism: Homo sapiens
Source: KEA3, Cheng.KSIN library
Content: kinase-substrate interactions compiled by Cheng and colleagues

Substrates (20):
EP400 ZYX NFATC4 NEUROD1 UHMK1 TSNAX CAMKK1 ZNF502 RUNX1T1 BCL3 PRKCD PPP2R1B ZNF319 ZNF692 MBNL3 LDOC1 COPS6 LUZP1 OTUD7B PBX2
